# Axial length

Organism: Homo sapiens
Source: Harmonizome dataset GWAS Catalog SNP-Phenotype Associations
Set type: phenotype
Association: gene-phenotype associations by manual GWAS curation
Measurement: genetic association by data aggregation from genome-wide association and other genetic association studies

quantification of the distance between the anterior surface of the cornea and the fovea, usually measured by A-scan ultrasonography or optical coherence biometry (Experimental Factor Ontology, EFO_0005318)

Genes (11):
- RSPO1 (R-spondin 1)
- CMSS1 (cms1 ribosomal small subunit homolog)
- LAMA2 (laminin subunit alpha 2)
- TIMELESS (timeless circadian regulator)
- LARGE2 (LARGE xylosyl- and glucuronyltransferase 2)
- CDH4 (cadherin 4)
- ADGRA2 (adhesion G protein-coupled receptor A2)
- TECRL (trans-2,3-enoyl-CoA reductase like)
- DYNC2I2 (dynein 2 intermediate chain 2)
- CACNA1D (calcium voltage-gated channel subunit alpha1 D)
- STAU2 (staufen double-stranded RNA binding protein 2)

Link: https://www.ebi.ac.uk/gwas/search?query=Axial length
